# Stage 3 Neuroblastoma

Organism: Homo sapiens
Source: DisGeNET, all sources
Class: Neoplastic Process

Score below 0.1, mostly text-mined (6):
- FLT1 (fms related receptor tyrosine kinase 1)
- KDR (kinase insert domain receptor)
- MYCN (MYCN proto-oncogene, bHLH transcription factor)
- PRNP (prion protein (Kanno blood group))
- PTEN (phosphatase and tensin homolog)
- VEGFA (vascular endothelial growth factor A)

UMLS: C1336257
